DNAJB5 (Homo sapiens): relations recorded in MSigDB transcription factor motif sets

DNAJB5 has its expression controlled by ATF3; CREB1; EGR1; EGR2; EGR3; ELK1; GATA2; GCM1; HSF1; HSF2; IL10; JUN; LEF1; MAX; MAZ; MEIS1; MYC; PAX4; REPIN1; SP1; SP3; TCF3; TFAP4; TGIF1; TP53.
DNAJB5 has its expression controlled by ZEB1; ZIC1; ZIC2.